Organism: Homo sapiens
Source: Harmonizome dataset TargetScan Predicted Conserved microRNA Targets
Set type: microRNA
Association: target gene-microRNA associations predicted using conserved miRNA seed sequences
Measurement: association by computational motif search

Genes (873):
MSMO1, SLC25A36, RIPPLY3, CDC6, RAB5IF, ATAD2B, NUP50, BFAR, MAPK6, RESF1, ATP1A2, CILP, ZDHHC6, TTC13, TRPC3, DNA2, PAWR, BID, RPS6KA6, TIMCC, STRADB, SLC7A11, SLC33A1, PALM3, RPGR,
TGIF2-RAB5IF, DFFB, GMDS, MTX2, HGF, CHFR, MAP7, TSLIG3B, THAP2, MFAP3, ACBD5, GPR52, TSLIG3A, TMEM184B, RBM46, ASPN, TMC7, EZH2, TOB1, HMGA1, TM4SF18, ST6GAL2, SYT10, PFKFB3, G2E3,
PITPNC1, LARP1, ATF2, THRAP3, GMFB, TASOR, RDH14, ADAM9, PTGS2, FLVCR1, PEX13, MXI1, CIPC, EPC2, FAM8A1, SLC30A7, DCDC2, ZNF462, ALDH5A1, BLOC1S2, SRP19, KLHL42, VANGL2, PRKCD, ACSL3,
ZNF608, HSPA8, STYX, ADAM19, DEPDC1, NCAM2, MYH10, COMMD8, KPNA2, TNRC6A, UBE4B, TMEM106B, TNRC6B, SRGAP1, OVOL2, SAMD8, CPSF2, PON1, CD200, PMAIP1, SEPTIN10, RHOU, LIN28B, EP400, SENP5,
TMEM68, C9orf40, STK39, MRAS, TBC1D15, ANKS1B, ANKS1A, TBC1D4, BAZ2B, SULF1, NAB1, DLG4, FA2H, NTN4, CTH, COL10A1, HOXC4, TAF9B, HOXA5, CASZ1, CXADR, ARPP19, PLEKHG1, UBE2H, DMRT3,
TXNRD3, MAEA, PLOD2, KIAA2013, PAN3, MTFMT, SEMA6D, SLC25A16, E2F7, KALRN, CCDC6, RBM24, PRKCQ, NAMPT, SLC38A2, KLHL24, NFE2L3, NIPAL4, BOD1, RELCH, WDR33, MAB21L1, TTPAL, ULK1, SSX2IP,
TBC1D12, HPGD, REST, MGAT4A, TANK, FGF9, CCDC28A, REEP3, ZNF410, METAP2, GSR, ACVR1C, GSK3B, ATP11C, EPHA2, ZBTB18, CHAC1, RBM20, LOXL2, TET2, INTU, RCN2, CHAF1A, B4GALT4, RNF141,
NAP1L5, CDK2AP1, RNF6, ADM, RCBTB1, PLCB1, SLC12A2, WNK3, PTPN13, UBR3, ABCC4, USP15, NABP1, CEMIP2, SMAD1, NXPE3, CPED1, DEPDC1B, POLR3G, DIDO1, SLC10A4, CTNND2, PRDX3, PPP1R3D, HEPHL1,
SNN, COL1A2, PDHX, FGD1, NID1, CHORDC1, FRAT2, GRHL3, BAK1, USP3, OTUD4, PHAX, FHIP1A, DNAJB5, MTDH, CKS2, INHBB, MIER3, AKAP7, MARK1, GPSM1, TMPPE, PHF6, SRCAP, RAB3IP,
DAPK1, HAS3, BHLHE40, RASSF3, HSPA13, TRIB2, RAB21, MTM1, NUDT11, VPS13C, LSM11, RP2, PAK2, EIF4G2, RASGEF1A, PHLDB2, TAB3, GNA13, LRRC2, STRBP, KCNK1, OSBPL11, MAT2A, TET3, A1CF,
PLEKHH1, ANKIB1, RAP1A, PPP3R1, ATPAF1, JAG1, CLASP2, SLC19A2, FGFR1OP2, PCK1, ARPP21, RTN1, ZDHHC7, HECTD4, USP53, LSM12, RGS4, HAO1, KCNJ2, INTS2, PDE3B, NCEH1, DUSP5, FRMD4B, USP27X,
ITPRIP, CAPZB, GTF3C2, G3BP2, SFXN1, RCN1, NUP210, MAP2, MAN2A1, CNPY1, EYA3, BCL7B, RANBP10, SHTN1, PTPRD, BCR, EPHA5, PFDN4, CEP350, ZNF469, HOXA9, LTBP1, TMEM86A, ESRP1, GMNC,
CDK8, KCNQ4, TENT2, DLG5, GRB10, DMXL1, OSBPL2, CCNJL, ZIC5, HOXC9, POM121, DENND10, MKRN3, ERLIN1, PLCXD3, ADAT1, KBTBD8, MAP10, UBTD2, SAMD12, ABL2, ZDHHC20, TNRC6C, SLC24A4, KMT2C,
VGLL4, CREBL2, DBR1, ITGA5, TSPYL4, CELF2, SH3D19, UBE2G1, CHST3, POM121C, CEP68, ARHGAP17, KMT5A, SACS, GPR146, ADNP2, PURG, KLHL18, RAB31, PTEN, NAGPA, PURA, TSC22D4, PDE4B, COL11A1,
SCN5A, MYCBP, EIF2S1, LNX2, CAMSAP1, MEX3B, FRAT1, REEP4, PIM1, JAKMIP2, TMEM200B, TBC1D13, NRG2, YTHDF3, ULK2, OSTM1, ERO1B, MICAL3, TRPS1, DOCK4, PCDH9, ALS2, PPM1H, STAG3L4, HSDL2,
LPAR3, ARMCX2, IPMK, CHD1, MFHAS1, UBE2D1, PEDS1, RELL1, CARMIL1, HOOK1, FBXO11, CDK13, DCAF7, NIPBL, PXYLP1, LUZP6, MTPN, GARIN1B, ZSWIM6, LINGO1, LIMS1, SALL1, PHF21A, PPP1R15B, PPP3CB,
SLC25A37, MYO5B, DNAJC21, RUFY3, NUS1, AMOT, UBR4, SSH2, SIRAL2, PTER, DENND1B, UBN2, CTTNBP2NL, ATOSB, LCOR, SLC25A20, RLF, PDCD10, TWF1, DYRK1A, SAR1B, ZNF106, YAF2, SERP1, NKTR,
PRTG, PWWP3B, GNPNAT1, NSD2, ARHGAP21, SERBP1, EPS15, HOXD13, CREBBP, KCNH7, EDRF1, SLC1A1, RHOQ, SMARCA5, LEF1, MCL1, ADAMTS19, ABCA1, MAP3K2, ZNF275, IPPK, RTF1, CDH4, ZNF655, NEK6,
ATP10A, TRPM6, RB1, TP53INP1, RBM47, EPG5, GREB1, DAB2, CDH2, CTDSP2, SLC71A1, EIF3A, CHSY1, OTUD1, CDH11, BICRAL, CNOT12, PPP2R5A, EPHA7, CBLL1, PHF3, PDIK1L, COX5A, CNR1, RBMS1,
ATP9A, TBC1D32, NWD2, ANK2, MAN1A2, BTBD7, PI4K2B, ARHGAP29, MCC, RGS6, ARID3A, OAF, TRPC6, HECTD3, PECAM1, NLGN1, USP25, TMEM248, TTC39C, ACAP2, HOMER1, LASP1, SH3RF1, CDKN1C, ITPRID2,
PFKFB2, CYRIB, UBE2E2, SLC35A3, FBXO28, TCF12, KMT5C, TMCC1, SH2D5, DDX17, C2CD5, CDK5R1, CELSR1, COPS7B, KCNE4, RANBP9, SLC7A6, BPNT2, FAM199X, LLPH, BCL11A, LRRTM4, ARL5B, NUP153, PCDH18,
COPS2, DRAM1, PHF20, TBC1D30, ITGA4, ARL6IP6, CMTM4, USP37, ZFC3H1, ITPR1, TNKS2, ESR1, C2CD2L, ZNF385B, NR1D2, SLC9A2, STK4, NCOA4, APCDD1, DNMT3B, PPP4R1, GALNT7, AGPS, MEGF11, XKRX,
ANKRD11, CCN2, MKNK2, MTMR1, PJA2, ZFHX4, UBTF, NETO1, TMEM260, MEGF9, ICE1, S100PBP, ADAMTS18, BRWD1, GRAMD1C, TRAF3, GDF11, WIPF2, ZDHHC18, ERMP1, DENND5B, COL22A1, KLF4, SLC35E2B, KPNA6,
WNK1, YWHAE, PRSS35, SLC35E2A, SLC6A6, HS6ST1, ARID2, SLC38A1, TET1, MREG, ZNF710, CHD5, ABR, DNAJA2, EAF1, BRWD3, ALX4, PHAF1, SOX6, SLC6A15, RYR3, NOVA1, ZCCHC24, ADAM12, PCNX1,
DDX52, HAS2, CSNK1G1, ABHD5, KAZN, MARCHF1, TMEM135, UBE2J1, FBXL19, ZNF217, STAC2, CTNNBIP1, ERC2, KDM6A, HNF1B, SLC2A3, UBR1, PGRMC2, SOX17, ENPEP, HUWE1, COL5A1, PAG1, MYPOP, GGA3,
FNIP1, TFAP2A, MOG, GABRA4, ZCCHC2, SLC7A1, SLC16A6, NACC2, RBM12B, GATA4, SCML4, KY, RAB11A, SPTBN1, SLC4A4, JARID2, TENT5C, ARB2A, MNX1, SIRAL1, TIAL1, TFAP2E, RCOR1, TP63, BHLHE22,
PRKAG2, LMAN1, EHD1, NUAK2, DCBLD2, TLK2, PPP2R3A, MAP3K1, MEX3C, ELAVL2, UBE2K, ELAVL3, UBE3A, ZNF629, RNF138, CELF1, XPR1, PRR5L, RAP2C, HTR2C, ARHGEF26, TPPP, NLK, UBE2QL1, TTC28,
CACNB2, SLC22A23, RNF170, SHC4, CARM1, USP9X, PTP4A1, PLBD2, SOCS6, TFAP2C, TANC2, WNT5A, MFSD6, ZNRF3, ATXN7, B4GALT1, FPGT, DDX3X, PIK3R3, TCF7L2, SLC26A9, BICD2, TMEM33, CPEB4, MIB1,
MAP1A, HNRNPUL1, NHS, WAPL, SMAD4, NRAS, CDK6, GRSF1, ENC1, EIF5, PLXND1, SRSF3, MITF, HIPK2, IPO7, LRCH1, RPRD2, OCLN, COL4A3, GOLGA3, NAA15, CDR2L, CCNL2, CPEB2, GRK2,
TP53INP2, CREBZF, TMEM88, ZBTB38, MATR3, LHX1, WWP2, LARP4B, ANKRD52, PRELP, KPNA3, BBX, PPM1B, EFCAB14, SBNO1, NHSL1, NIPA1, CPEB3, RPS6KA2, MAP1B, MAP3K9, LMLN, MFAP3L, CORO1C, SCAMP1,
C1GALT1, CEBPG, MYLK3, ZC3H7B, TMEM43, CCNJ, MMP14, ARHGEF12, TLCD4, COL19A1, HS2ST1, KCTD16, PTPN3, CPM, ZNF697, ETNK1, ARK2N, DNAAF9, MEF2C, ITGB8, HIPK1, FOXP2, ACER3, ZYG11B, MED13L,
RFX7, HELZ, PLCL1, PLXNA2, ZNF148, LHFPL4, LPP, SLC2A13, GRK3, HMGA2, LETM1, CACNA1C, DCUN1D3, AGPAT5, ANKRD50, MAP9, ACVR2B, ITGA6, ZFHX3, MMP16, VSIG10, PANK1, TMEM64, FUT9, IGF1,
ZNF652, ARHGAP26, ARL4C, PDE4D, AGO1, PRKAA2, SSPN, ACSL4, FAXC, TMTC3, DUSP4, ACADSB, ADGRL1, PGM2L1, YPEL1, REPS2, KCNN3, PELI2, AMMECR1, PIK3C2A, RORA, ONECUT2, PAIP2B, ZKSCAN8, SNX30,
CCSER2, BCL9L, SMAD2, ZNF516, LIFR, PSD3, KLHL15, KCMF1, CACNB4, ZFX, C2CD2, HAPLN1, KIF21B, CREBRF, RIMKLA, NEXMIF, FOXJ3, CHIC1, AAK1, VMA21, SYT2, MLEC, GALNT10, TRERF1, KIAA1549L,
ST8SIA4, CCDC50, CREB1, SH3PXD2A, E2F2, SOCS7, PGR, SGMS2, ABHD2, ADAMTS6, PLEKHM3, FBXW2, TNPO1, NRIP1, USF3, BCAT1, NATD1, TAOK1, UGGT1, LIF, TMEM178B, NAV1, CCND2

Gene set: hsa-miR-1297
microRNA 1297. microRNAs (miRNAs) are short (20-24 nt) non-coding RNAs that are involved in post-transcriptional regulation of gene expression in multicellular organisms by affecting both the stability and translation of mRNAs. miRNAs are transcribed by RNA polymerase II as part of capped and polyadenylated primary transcripts (pri-miRNAs) that can be either protein-coding or non-coding. The primary transcript is cleaved by the Drosha ribonuclease III enzyme to produce an approximately 70-nt stem-loop precursor miRNA (pre-miRNA), which is further cleaved by the cytoplasmic Dicer ribonuclease to generate the mature miRNA and antisense miRNA star (miRNA*) products. The mature miRNA is incorporated into a RNA-induced silencing complex (RISC), which recognizes target mRNAs through imperfect base pairing with the miRNA and most commonly results in translational inhibition or destabilization of the target mRNA. The RefSeq represents the predicted microRNA stem-loop. [provided by RefSeq, Sep 2009] (NCBI Entrez Gene Database, 100302187)
Link: http://www.targetscan.org/cgi-bin/targetscan/vert_70/targetscan.cgi?mirg=hsa-miR-1297
